GO0016540 protein autoprocessing
Homo sapiens, miEAA, miRWalk GO mature

microRNAs (34):
hsa-let-7f-5p hsa-miR-1-3p hsa-miR-100-5p hsa-miR-1225-3p hsa-miR-124-3p hsa-miR-125b-5p hsa-miR-1270 hsa-miR-128-3p hsa-miR-1301-3p hsa-miR-149-5p hsa-miR-192-5p hsa-miR-193b-3p hsa-miR-21-5p hsa-miR-215-5p hsa-miR-223-3p hsa-miR-25-3p hsa-miR-26b-5p hsa-miR-299-3p hsa-miR-30b-5p hsa-miR-335-5p hsa-miR-339-5p hsa-miR-34a-5p hsa-miR-375-3p hsa-miR-484 hsa-miR-506-3p
hsa-miR-522-3p hsa-miR-559 hsa-miR-589-5p hsa-miR-615-3p hsa-miR-620 hsa-miR-624-3p hsa-miR-874-3p hsa-miR-93-3p hsa-miR-935
